PMC7906182 F3
Homo sapiens, Enrichr library PFOCR Pathways 2023

Study: PMC7906182
Set type: genes read from a pathway figure of a published paper
Resource: https://pfocr.wikipathways.org/

Genes (14):
- APC (APC regulator of Wnt signaling pathway)
- BUB1 (BUB1 mitotic checkpoint serine/threonine kinase)
- BUB3 (BUB3 mitotic checkpoint protein)
- CDC14A (cell division cycle 14A)
- CDC20 (cell division cycle 20)
- CDC25A (cell division cycle 25A)
- CDC6 (cell division cycle 6)
- CDK1 (cyclin dependent kinase 1)
- CDK2 (cyclin dependent kinase 2)
- CS (citrate synthase)
- PLK1 (polo like kinase 1)
- RASSF1 (Ras association domain family member 1)
- SKP2 (S-phase kinase associated protein 2)
- TCP1 (t-complex 1)
